Tonsil-L2-MBC Derived PC Precursor
Homo sapiens, Enrichr library Azimuth 2023

Set type: marker genes of a cell type
Resource: https://azimuth.hubmapconsortium.org/

Genes (9):
- LINC02362 (long independently transcribed non-coding RNA 2362)
- FNDC3B (fibronectin type III domain containing 3B)
- SDC1 (syndecan 1)
- ELL2 (elongation factor for RNA polymerase II 2)
- LINC02836 (long independently transcribed non-coding RNA 2836)
- CADPS2 (calcium dependent secretion activator 2)
- DGKI (diacylglycerol kinase iota)
- GAB1 (GRB2 associated binding protein 1)
- PRDM1 (PR/SET domain 1)
